Set: oxidoreductase activity, acting on the CH-CH group of donors, NAD or NADP as acceptor (GO:0016628)
Species: Danio rerio
Database: FishEnrichr library GO Molecular Function 2018
Set type: genes annotated to a Gene Ontology molecular function

Genes (10):
- bdh2 (3-hydroxybutyrate dehydrogenase 2)
- mecr (mitochondrial trans-2-enoyl-CoA reductase)
- srd5a3 (steroid 5 alpha-reductase 3)
- dpydb (dihydropyrimidine dehydrogenase b)
- dhcr7 (7-dehydrocholesterol reductase)
- blvra (biliverdin reductase A)
- pecr (peroxisomal trans-2-enoyl-CoA reductase)
- decr2 (2,4-dienoyl CoA reductase 2, peroxisomal)
- dhcr24 (24-dehydrocholesterol reductase)
- LOC101884755 (enoyl-[acyl-carrier-protein] reductase, mitochondrial)
